Organism: Homo sapiens
Source: Harmonizome dataset GO Biological Process Annotations 2023
Set type: biological process
Association: gene-biological process associations from curated gene annotations
Measurement: association by literature curation

Genes (26):
ADCY8 CYP7A1 ERN1 GAS6 GPER1 IGF1R KCNB1 LIN28A PAX2 PCK1 PCK2 PDK3 PRKAA1 PRKAA2 PRKACA RACK1 SLC26A6 SLC2A5 SLC39A14 SOX4 TRA2B UCP2 UNC13B XBP1 ZBTB20
ZNF236

Set: cellular response to hexose stimulus
Any process that results in a change in state or activity of a cell (in terms of movement, secretion, enzyme production, gene expression, etc.) as a result of a hexose stimulus. (Gene Ontology, GO_0071331)
Link: http://amigo.geneontology.org/amigo/term/GO_0071331
